Organism: Rattus norvegicus
Source: UniBind robust binding sites
Method: ChIP-seq peaks with a well-placed motif match, within 1000 bases of a transcription start site

Genes with a site, most supported first (2563):
Ginm1, ENSRNOG00000055508, Ppil4, ENSRNOG00000059861, Ect2l, Pex7, ENSRNOG00000053617, Zfp748, Syne1, Wtap, ENSRNOG00000055983, Ube2s, Ap2s1, Opa3, Bloc1s3, Trappc6a, Clasrp, Kcnn4, ENSRNOG00000020606, Plekhg2, ENSRNOG00000019310, Hpn, Gpi, Garre1, Pop4,
Emc10, Garin5a, Rras, Grwd1, ENSRNOG00000050721, ENSRNOG00000047240, ENSRNOG00000046914, ENSRNOG00000049262, ENSRNOG00000051039, ENSRNOG00000051226, ENSRNOG00000041447, Snrpepl2, Ap3s2, Crtc3, ENSRNOG00000061889, ENSRNOG00000044894, Scarna15, ENSRNOG00000050401, Ndufc2, Rnf169, Fchsd2, Ppfibp2, Rras2, Eef2k, Cog7,
ENSRNOG00000048403, ENSRNOG00000035957, Zranb1, Dhcr7, Fadd, ENSRNOG00000032303, Esrra, Best1, Tmem109, Ms4a14, Ostf1, Nmrk1, ENSRNOG00000061760, Minpp1, Rbfox1, Slx4, LOC120095320, Lyrm7, ENSRNOG00000022725, Rcvrn, Atp1b2, Polr2a, ENSRNOG00000043259, Crlf3, ENSRNOG00000041437,
Nle1, Myo19, Pigw, Prr11, Ska2, ENSRNOG00000059657, ENSRNOG00000060466, Lrrc59, Phb1, Thra, Cd300lg, Lsm12, Nsf, Mettl2a, Psmc5, ENSRNOG00000036251, H3f3b, Aanat, Dus1l, Gbe1, Atp5po, ENSRNOG00000056134, Sec22a, Ccdc50, C11h22orf39,
Top3b, Ube2v2, ENSRNOG00000061421, Elavl1, Wasf3, ENSRNOG00000061962, Prkar1b, Znf846, ENSRNOG00000001357, ENSRNOG00000001426, Mdh2, Styxl1, Rfc2, Mrps17, Aacs, Snrnp35, ENSRNOG00000060873, LOC100359550, Rfc5, Cox6a1, Usp30, Tmem119, Ulk1, Phlpp1, Tsn,
Mir128-1, Ddx59, Dennd1b, Rgl1, Mettl13, ENSRNOG00000051312, Pou2f1, ENSRNOG00000059725, Nhlh1, Psen2, H3f3a, Ephx1, Rrp15, LOC120096441, C13h1orf74, Rpl5, Mapk10, Srp72, ENSRNOG00000054395, ENSRNOG00000041606, Hormad2, Fam161a, Cfap20dc, Rpl31l10, C1qtnf9,
Dpysl2, ENSRNOG00000038619, Ppp2r2a, Slain1, Mbnl2, ENSRNOG00000048176, LOC120097600, Dctn6, ENSRNOG00000055659, ENSRNOG00000061562, Zscan26, Cmc4, ENSRNOG00000024071, Psma8, Pkd2l2, Lrrtm2, Pcdhga1, Diaph1, ENSRNOG00000059937, Yipf5, Commd10, Phax, C18h5orf63, Tcf4, Dync1li2,
Polr2c, Ccl17, LOC120098695, ENSRNOG00000059743, C19h19orf53, Yju2b, Rtbdn, ENSRNOG00000043145, Tmem170a, Cenpn, Arsk, Gfm2, ENSRNOG00000051258, Mroh2b, Rbisl2, Stmn2, LOC120101329, Plk4, Cog6, ENSRNOG00000058331, Ccna1, Wdr49, Rxfp1, Asic5, Rps3a,
Tmem79, Smg5, Ssr2, Ash1l, Tpm3, Crtc2, Ilf2, ENSRNOG00000052421, Arnt, Mrps21, ENSRNOG00000059093, ENSRNOG00000060366, AABR07012587.1, ENSRNOG00000055403, Rsbn1, Gstm7, LOC120101230, Trmt10a, Eif4e, Atat1, ENSRNOG00000000812, Ier3, ENSRNOG00000061639, ENSRNOG00000051314, Daxx,
LOC120099029, LOC120099069, Dip2a, Arid5b, Slc25a16, Dnajb12, Tysnd1, Ddx21, Gtf3c6, ENSRNOG00000059255, U3l5, ENSRNOG00000056040, Med27, Psmd5, ENSRNOG00000055360, Psmb7, Scn2a, Fastkd1, Dlx1, Zswim2, Pdhx, Apip, Pax6, Fam98b, Sel1l2,
ENSRNOG00000056270, Flrt3, Kiz, Xrn2, Ahcy, Ralgapb, Sys1, Zfp663, Vapb, Cables2, Ythdf1, LOC120102659, ENSRNOG00000036463, ENSRNOG00000043176, Hepacam2, ENSRNOG00000005698, Rbm28, ENSRNOG00000007392, Zc3hc1, ENSRNOG00000013944, Slc37a3, Avl9, Grid2, Fabp1, Rnf103,
ENSRNOG00000055191, Exoc6b, AC095078.1, Rpn1, Ghrl, Rpl32, Washc2c, Adipor2, Bid, Pex26, C1rl, Lpcat3, Zfp384, Vamp1, ENSRNOG00000046088, Lrp6, Fam234b, Rerg, ENSRNOG00000041628, Sinhcaf, U6l4, ENSRNOG00000047922, Rab2a, Ccdc107, Msantd3,
Dock7, Ipp, Adgrb2, ENSRNOG00000053073, LOC148006070, Clcnkb, Tmem201, ENSRNOG00000013468, ENSRNOG00000045715, Clip4, Lbh, Ncoa1, Itsn2, Ttc32, Ddx1, Polr1f, Nrcam, Ralgapa1, Dorip1, Syne2, Plekhh1, Dcaf4, ENSRNOG00000053035, ENSRNOG00000060034, Cpg1,
Ifi27l2a, ENSRNOG00000012677, Jag2, LOC120094016, ENSRNOG00000052589, Atcay, Nmrk2, Slc39a3, Dazap1, Polrmt, Zfp955a, ENSRNOG00000056314, ENSRNOG00000057946, Ndufa12, Cct2, Helb, Tspan31, Stk3, LOC120093986, ENSRNOG00000026659, ENSRNOG00000060442, Gfus, Ankrd54, Chkb, ENSRNOG00000045580,
Rhebl1, ENSRNOG00000051446, ENSRNOG00000060783, Smco4, Raver1, Cdc37, Bbs9, ENSRNOG00000059264, Rpl32l5, Prdm10, ENSRNOG00000053126, Fez1, Cyp19a1, ENSRNOG00000052027, Herc1, LOC120094417, Dnaaf4, Scg3, Cilk1, Ankrd34c, Mras, ENSRNOG00000044601, ENSRNOG00000050956, Pik3r4, Dag1,
ENSRNOG00000042061, ENSRNOG00000055306, AC128212.1, LOC102552874, Satb1, ENSRNOG00000031939, ENSRNOG00000033473, Taf8, Dnph1, Tjap1, Gtpbp2, Nfkbie, Uggt1, Slc67a2, Plcl1, ENSRNOG00000041641, Aox1, Icos, Map2, Rnf25, Stk36, ENSRNOG00000059995, ENSRNOG00000060018, Ftsj1, Nup43,
LOC120100357, ENSRNOG00000041566, Dctn3l1, Shprh, Epm2a, Pex3, Adat2, ENSRNOG00000052189, ENSRNOG00000053505, Hbs1l, Samd3, Rnu11-3, ENSRNOG00000053999, Med23, ENSRNOG00000052726, Slc18b1, Sgk1, ENSRNOG00000056881, ENSRNOG00000045369, Trmt11, ENSRNOG00000050157, AABR07000989.1, ENSRNOG00000012775, Sdha, LOC120100379,
ENSRNOG00000053323, Akap12, Dcph1, Ccdc170, Esr1, ENSRNOG00000057689, Rnu6-959, ENSRNOG00000059359, Ipcef1, Gtf2h5, ENSRNOG00000045491, Sod2, Tcp1, Snora29, Plg, AABR07001512.1, Map3k4, ENSRNOG00000049044, AABR07001592.2, Phf10, Riok2, Zfp748-ps1, Leng1, Prkcg, Zfp51,
ENSRNOG00000054183, Zfp583, Ccdc106, Ppp6r1, Ptprh, Slc1a5, Pnma8b, Hif3a, ENSRNOG00000047435, ENSRNOG00000059266, Ercc2, Exoc3l2, Nkpd1, Ppp1r37, Relb, Zfp61, Zfp428, Lypd3, Cic, Megf8, Egln2, Itpkc, Numbl, Prx, ENSRNOG00000060634,
Psmc4, Supt5h, Timm50, Nfkbib, Sirt2, Actn4, Dpf1, Eif3k, ENSRNOG00000056770, ENSRNOG00000056353, RGD1560986, Proser3, Lin37, Mir3569, Kmt2b, ENSRNOG00000046724, Pdcd2l, LOC120100450, Uri1, C1h2orf78l1, ENSRNOG00000054492, Zfp719, Pnkp, Slc6a16, Ppfia3,
Bcat2, Sult2b1, Nomo1, Hps5, Zdhhc13, E2f8, Gas2, Gabrb3, Tubgcp5, ENSRNOG00000056932, ENSRNOG00000059608, Klf13, Fan1, Selenos, ENSRNOG00000051335, Chd2, ENSRNOG00000051426, ENSRNOG00000053689, ENSRNOG00000051334, Akap13, Det1, Aen, Ticrr, Vps33b, Prc1,
Sec11a, Cpeb1, Whamm, ENSRNOG00000055017, Zfand6, Cyp2c6v1l1, ENSRNOG00000030554, Rab38, Picalm, Ints4, Acer3, Thap12, Rps3, Snord15a, Neu3, ENSRNOG00000025385, Mrpl48, Fam168a, Clpb, Trim5, ENSRNOG00000048852, Or52b1, Cckbr, Trim3, ENSRNOG00000048525,
Eif3f, Zfp143, Sbf2, ENSRNOG00000017900, AABR07005031.3, Pth, Cyp2r1, Insc, Plekha7, Coq7, Tmc7, Dcun1d3, Abca14, ENSRNOG00000061844, Polr3e, LOC120100397, Gga2, Plk1, Prkcb, Tnrc6a, Apobr, Cln3, Slx1b, Bola2, Tmem219,
Cdipt, Cdiptos, Znf48, Sephs2, Zfp764, Zfp629, Phkg2, Bcl7c, Mir762, Sec23ip, Ate1, ENSRNOG00000060182, Lhpp, Eef1akmt2, LOC120100190, Lrrc56, Rnu6-81, Lto1, Ighmbp2, Mrpl21, Ppp6r3, Doc2g, Cdk2ap2, Ptprcap, Rps6kb2,
Rbm4b, ENSRNOG00000059634, Yif1a, Sf3b2, Fibp, Cfl1, Syvn1, Znhit2, Sac3d1, Sf1, ENSRNOG00000021177, Slc3a2, LOC120100233, Wdr74, ENSRNOG00000046549, Tut1, Prpf19, ENSRNOG00000021072, Glyatl1, Glyat, ENSRNOG00000041469, Tle4, Rfk, LOC120100458, ENSRNOG00000057279,
Tjp2, ENSRNOG00000051821, ENSRNOG00000051883, Plpp6, Il33, ENSRNOG00000036287, Acta2, Pank1, Exoc6, Slc35g1, Cyp2c55, Arhgap19, ENSRNOG00000055976, Zfyve27, Chuk, Cwf19l1, Pdzd7, Ldb1, Pprc1, Nolc1, Actr1a, Borcs7, Taf5, Gpam, Ablim1,
ENSRNOG00000061842, Emx2, Dennd10, ENSRNOG00000053702, ENSRNOG00000003151, ENSRNOG00000045696, ENSRNOG00000048121, Mpv17l, ENSRNOG00000041998, Bmerb1, ENSRNOG00000021902, Tvp23a, Y_RNA, Abat, Mettl22, ENSRNOG00000052752, ENSRNOG00000050621, Eef2kmt, Alg1, Rogdi, Pam16, Tfap4, Zfp213, Flywch1, Srrm2,
E4f1, Pgp, Snora78, ENSRNOG00000058984, Jpt2, Antkmt, ENSRNOG00000050424, LOC120095416, Luc7l1, Hbq1b, Nsg2, Crebrf, Gabrp, LOC120095444, Pank3, Rars1, Hmmr, Nudcd2, Ttc1, ENSRNOG00000060998, Thg1l, Cyfip2, Trim41, Irgm, Tbc1d9b,
Sec24a, Kif3a, Rapgef6, ENSRNOG00000049333, Sap30l, Zfpl, Rnf187, Med9, Tom1l2, Drc3, Drg2, Top3a, Smcr8, Slc47a2, Arhgap44, Snord118, Aloxe3, Kcnab3, Spag7, C1qbp, Mybbp1a, Emc6, Tax1bp3, Spata22, ENSRNOG00000057228,
Mnt, Blmh, Cpd, Bltp2, Evi2a, Utp6, Adap2, Rhot1, ENSRNOG00000021685, ENSRNOG00000051364, Slfn2, Tada2a, Usp32, Ints2, Rps6kb1, Smg8, Trim37, LOC120095359, ENSRNOG00000053959, ENSRNOG00000058438, LOC120095489, ENSRNOG00000057333, Coil, Ankrd40, Abcc3,
Eme1, ENSRNOG00000055324, Snf8, Ttll6, ENSRNOG00000049762, Snx11, Scrn2, Lrrc46, Osbpl7, Mrpl45, ENSRNOG00000052799, Cwc25, Rpl23, Rpl19, Pgap3, ENSRNOG00000031298, Nr1d1, Casc3, Cdc6, Krt20, Krt9, Ghdc, Stat3, Atp6v0a1, Mlx,
Psmc3ip, ENSRNOG00000051150, Becn1, Aarsd1, Rundc1, Ptges3l, Rdm1, ENSRNOG00000056256, Dusp3, Tmem101, Hrob, Ccdc43, Gfap, Kif18b, Dcakd, Nmt1, Hexim1, Hexim2, Arhgap27, ENSRNOG00000050018, ENSRNOG00000051740, ENSRNOG00000051841, Dcaf7, Gh1, C10h17orf58,
Bptf, Prkar1a, ENSRNOG00000057482, Abca9, Map2k6, ENSRNOG00000061583, Cog1, Mtnap1, Dnai2, Fdxr, Nup85, Slc25a19, LOC120095390, Unk, LOC148003186, ENSRNOG00000059209, Fbf1, Qrich2, Prpsap1, St6galnac1, ENSRNOG00000050077, Tk1, Engase, ENSRNOG00000055889, Rptor,
ENSRNOG00000058777, Tspan10, Slc25a10, LOC120095757, Hemk2, Cct8, ENSRNOG00000058863, Mis18a, Epcip, Ifnar1, Dnajc28, Cbr3, Ripk4, Zbtb21, ENSRNOG00000052394, Pcnp, Rpl24, Cep97, Nfkbiz, Tmprss7, Gcsam, Cd200, Slc35a5, Rmp64, Sidt1,
ENSRNOG00000062175, Drd3, Zbtb20, LOC120095810, Tmem39a, Cd80, ENSRNOG00000038951, Gm25617, LOC120095744, Gsk3b, Lrrc58, Stxbp5l, ENSRNOG00000052114, LOC120095719, Parp9, Dtx3l, Slc49a4, Hspbap1, Hacd2, Umps, Slc12a8, Zfp148, Wdr53, ENSRNOG00000061515, Cep19,
ENSRNOG00000038539, Eif4a2, Etv5, Senp2, Liph, Tmem41a, ENSRNOG00000001767, Psmd2, Alg3, Eef1akmt4, LOC120095734, Ranbp1, Trmt2a, Rtn4r, Dgcr6, Ess2, Thap7, Med15, Serpind1, LOC120095739, Sdf2l1, Mir301b, LOC120095750, Dnm1l, Pkp2,
Spidr, N4bp2l2, Rfc3, ENSRNOG00000050259, Pex11g, Mcoln1, Stxbp2, Zfp958, Hsph1, ENSRNOG00000047329, Rnf6, Zfp655, Zkscan5, Zfp394, Fam220a, ENSRNOG00000049638, ENSRNOG00000054485, Radil, Mad1l1, Dhrsx, Zkscan1, Pop7, Fis1, ENSRNOG00000058330, Alkbh4,
Lrwd1, Dtx2, LOC120096095, Pom121, Eif4h, Sbds, ENSRNOG00000058750, Sumf2, Psph, Septin14, Slc15a4, Dhx37, Tmed2, Cdk2ap1, Mtrfr, ENSRNOG00000056008, Zcchc8, Gpn3, Fam216a, Vps29, Rad9b, LOC100909911, Hectd4, Nos1, Suds3,
Prkab1, AC097575.2, ENSRNOG00000051966, Sirt4, Rnf10, Unc119b, C12h12orf43, ENSRNOG00000037566, Tchp, ENSRNOG00000056283, Sgsm1, Tpst2, LOC120096100, ENSRNOG00000044438, ENSRNOG00000002791, Serpinb2, Nifk, Clasp1, Actr3, ENSRNOG00000060765, Rab3gap1, Elk4, Lemd1, Tmcc2, Rbbp5,
Mdm4, Pik3c2b, Rabif, Mgat4e, Kdm5b, Ppp1r12b, Ube2t, Elf3, Tmem9, Camsap2, Edem3, ENSRNOG00000061956, Npl, Rgs8, ENSRNOG00000054898, Xpr1, Fam163a, Axdnd1, Soat1, Abl2, ENSRNOG00000056431, ENSRNOG00000051311, Cop1, Rabgap1l, ENSRNOG00000061854,
Slc9c2, Pigc, Scyl3, F5, Ccdc181, Dpt, Sft2d2, ENSRNOG00000057073, Aldh9a1, Rxrg, ENSRNOG00000058096, Nuf2, Uap1, Cfap126, Sdhc, Ndufs2, B4galt3, Ufc1, ENSRNOG00000057951, Slamf7, Ncstn, Copa, Dusp23, Fcgr2a-ps1, ENSRNOG00000045582,
ENSRNOG00000003498, Spta1, ENSRNOG00000051430, Fh, Opn3, Akt3, Drc8, Kif28, Coq8a, ENSRNOG00000053197, Sde2, Lefty2, Pycr2, Degs1, Capn2, Mia3, ENSRNOG00000043772, Mtarc1, Mark1, Rab3gap2, Iars2, Eprs1, ENSRNOG00000058959, Esrrg, ENSRNOG00000056809,
Nsl1, ENSRNOG00000060487, Pacc1, Crlf2, ENSRNOG00000041613, Glmn, Rpap2, C14h1orf146, Cdc7, Zfp326, U1, C14h4orf36, ENSRNOG00000053286, Cops4, ENSRNOG00000043926, Vamp9, Mrpl1, ENSRNOG00000053840, Cxcl10, G3bp2, Cdkl2, ENSRNOG00000058092, Dck, Cenpc, Cracd,
ENSRNOG00000059729, ENSRNOG00000058665, Sgcb, Ociad1, Nipal1, Tmem33, Uchl1, Pds5a, Ube2k, Lias, Rpl9, Pgm2, Smim20, Ppargc1a, Gba3, Ncapg, Isca2-ps1, Clnk, ENSRNOG00000055319, Tbc1d14, Rgs12, Add1, ENSRNOG00000052531, Rnf4, Mxd4,
Pik3ip1, Selenom, Tbc1d10a, Mtmr3, Nf2, Ankrd48, Nudcd3, Ppia, Ccm2, Ddc, Grb10, ENSRNOG00000046536, Sec61g, ENSRNOG00000054372, Meis1, Spred2, Rpl38-ps2, LOC120096820, Ugp2, Commd1, ENSRNOG00000037522, ENSRNOG00000055024, Vrk2, ENSRNOG00000059583, Pnpt1,
Eml6, Kcnma1, ENSRNOG00000047017, Anxa7, ENSRNOG00000006341, ENSRNOG00000053368, Thrb, Synpr, AABR07017236.2, Ero1a, Styx, Ddhd1, ENSRNOG00000049130, Cnih1, Cgrrf1, LOC120097192, ENSRNOG00000054833, ENSRNOG00000047841, Osgep, Apex1, LOC134478788, Bcl2l2, Slc22a17, Ngdn, Nedd8,
LOC120097219, Zmym5, Ift88, ENSRNOG00000010732, ENSRNOG00000046822, Kctd9, Dock5, ENSRNOG00000061107, Defb30, Fdft1, Msra, Mir124-1, ENSRNOG00000052066, Entpd4, ENSRNOG00000062261, Ppp3cc, ENSRNOG00000044990, Siah3, Akap11, Klf5, Cln5, Dzip1, ENSRNOG00000060778, LOC120097090, Polr3a,
Rps24, LOC120097665, Dnah12, Hesx1, Ccdc66, Tmem254, Dcp1a, Tkt, Capn7, Btd, Ncoa4, LOC120097670, Mapk8, Shld2, Grid1, ENSRNOG00000051716, LOC108348280, Eps15l1, Ocel1, Ankle1, ENSRNOG00000032095, Slc27a1, ENSRNOG00000050776, Mpv17l2, Lsm4,
Ell, Crtc1, Tmem161a, Rfxank, LOC108348302, Lzts1, Atp6v1b2, Ints10, Csgalnact1, ENSRNOG00000055747, Tma16, AABR07025051.3, ENSRNOG00000042312, Nek1, Clcn3, Fbxo8, Spcs3, Wwc2, Cdkn2aip, Stox2, Snx25, Tlr3, Fat1, ENSRNOG00000059962, Pcm1,
Mtus1, LOC120097620, Dusp4, Tti2, ENSRNOG00000053207, ENSRNOG00000059145, Brf2, ENSRNOG00000055427, Pomk, ENSRNOG00000059911, ENSRNOG00000050771, Ddhd2, ENSRNOG00000015568, ENSRNOG00000040436, Letm2, Fgfr1, ENSRNOG00000052879, Htra4, Gins4, Gpat4, ENSRNOG00000054572, Polb, Slc20a2, Mrps31, Slc25a15,
Atp7b, ENSRNOG00000056910, Cdc16, ENSRNOG00000036404, LOC120098008, Ercc6l2, Prxl2c, Dapk1, ENSRNOG00000055275, Slc28a3, Cxcl14, Txndc15, Camlg, Pdlim7, Lman2, Cltb, Nop16, ENSRNOG00000026564, Rnf144b, Fam8a1, ENSRNOG00000052350, Mir3566, Pak1ip1, Tmem170b, LOC102547830,
Sirt5, Nol7, Mcur1, Snrnp48, Rpp40, Eci3, Prpf4b, Slc22a23, ENSRNOG00000021789, E2f3, Cdkal1, ENSRNOG00000041315, Mrs2, Acot13, Gmnn, Slc17a4, Hfe, ENSRNOG00000053374, Abt1, Zfp322a, Zscan12, Mtpap, Idi1, Wdr37, ENSRNOG00000061309,
Akr1e2, Net1, ENSRNOG00000041302, ENSRNOG00000045701, ENSRNOG00000041258, ENSRNOG00000041297, ENSRNOG00000047277, ENSRNOG00000048189, Sephs1, Prpf18, ENSRNOG00000043745, Cacnb2, Dnajc1, AABR07028784.1, Thnsl1, ENSRNOG00000046845, Abi1, ENSRNOG00000051540, Pdss1, ENSRNOG00000057608, ENSRNOG00000053752, Mtmr1, F8, Fundc2, Thoc1,
Snora70l2, ENSRNOG00000060341, Galnt1, Slc39a6, Polr2d, Wdr33, Bin1, AABR07031674.2, LOC120098387, Stard4, Srp19, ENSRNOG00000024838, Brd8, ENSRNOG00000059920, Matr3, ENSRNOG00000049067, Pfdn1, Sra1, ENSRNOG00000050378, Pcdhb15, Pcdhb21, ENSRNOG00000027290, Spry4, Grxcr2, Tcerg1,
Jakmip2, Dtwd2, Srfbp1, Csnk1g3, Gramd2b, Aldh7a1, Tcof1, Txnl1, ENSRNOG00000049472, Afg3l2, Psmg2, Cep76, Rab27b, ENSRNOG00000057780, Elac1, AABR07032520.4, Cxxc1, Smad2, ENSRNOG00000043171, Ark2n, Nfatc1, ENSRNOG00000060359, Cndp2, Timm21, Rttn,
ENSRNOG00000046450, Ciao2b, Cklf, Slc38a7, Snora46, Cfap20, Ccdc102a, Mt3, Bbs2, Nudt21, Hmgxb4, ENSRNOG00000057776, Aktip, Chd9, ENSRNOG00000059724, ENSRNOG00000053855, ENSRNOG00000041601, Cyld, Cnep1r1, N4bp1, AABR07043115.1, Phkb, Elmod2, ENSRNOG00000024754, Trmt1,
Rad23a, Get3, ENSRNOG00000054414, ENSRNOG00000053751, ENSRNOG00000057214, ENSRNOG00000046017, ENSRNOG00000049370, Rnu4-27-ps1, ENSRNOG00000051454, ENSRNOG00000055381, Prmt9, Zdhhc1, Ripor1, Ranbp10, Tsnaxip1, ENSRNOG00000034695, Slc7a6os, ENSRNOG00000047742, Nob1, Zfp90, Sntb2, Cog8, Nip7, ENSRNOG00000060258, Psmd7,
Glg1, Exosc6, Ddx19a, Fa2h, Wdr59, Gabarapl2, Adat1, Mbtps1, Cbfa2t3, Spg7, Drc4, ENSRNOG00000055067, Urb2, ENSRNOG00000055334, ENSRNOG00000061610, Erap1, Cast, ENSRNOG00000045403, ENSRNOG00000058995, Mctp1, ENSRNOG00000058510, Adgrv1, Rasa1, ENSRNOG00000054888, Atp6ap1l,
Rps23, Zcchc9, Dhfr, Wdr41, Poc5, ENSRNOG00000051888, Mrps27, Marveld2, ENSRNOG00000052167, Kgd4, Ccnb1, Rgs7bp, Dimt1, Smim15, Ercc8, Pde4d, Rab3c, Gpbp1, Mier3, Mir449a, ENSRNOG00000036434, Mir449c, Nnt, Ghr, Plcxd3,
Lifr, ENSRNOG00000030171, Sub1, Zfp622, ENSRNOG00000050680, Otulin, Dap, Zfp457, Rsl1, Lrrcc1, Zfand1, Fabp4, Zbtb10, Mrps28, ENSRNOG00000033449, ENSRNOG00000058610, AABR07009634.2, ENSRNOG00000041503, ENSRNOG00000041989, ENSRNOG00000051361, ENSRNOG00000060371, Arsl, Bltp1, Nudt6, Jade1,
Slc7a11, Nhlrc3, Exosc8, Dclk1, Selenot, ENSRNOG00000052449, ENSRNOG00000054441, ENSRNOG00000059464, Ift80, ENSRNOG00000047434, Map9, Plrg1, Mnd1, Fbxw7, Sh3d19, ENSRNOG00000062009, Lmna, ENSRNOG00000020232, Syt11, Gon4l, Rnu6-909, Ube2q1, Rab13, ENSRNOG00000059417, ENSRNOG00000050967,
C2cd4d, Snx27, Pogz, Psmb4, LOC120101375, Pi4kb, Psmd4, Pip5k1a, Vps72, Prune1, Setdb1, Rprd2, Aph1a, Plekho1, Mtmr11, Sv2a, LOC120101161, ENSRNOG00000059367, Lix1l, Phgdh, Hao2, Spag17, ENSRNOG00000054483, Dennd2c, LOC120101328,
ENSRNOG00000058551, AABR07012763.1, Cttnbp2nl, ENSRNOG00000051107, ENSRNOG00000056165, Csf1, Rnu6-318, Sars1, Scarna2, Taf13, Clcc1, Gpsm2, Henmt1, ENSRNOG00000048240, ENSRNOG00000051918, Tlcd4, Alg14, Dnttip2, ENSRNOG00000058153, Synpo2, Tifa, Ap1ar, Gar1, Col25a1, Cyp2u1,
Papss1, ENSRNOG00000054662, Cxxc4, Snora26, Dnajb14, ENSRNOG00000053373, Rap1gds1, Rnu6-503, Col24a1, Znhit6, Dnai3, Tmlhe, Ppp1r11, Trim10, Dhx16, Mdc1, Mt2-ps1, Tap1, RT1-DOb, ENSRNOG00000000418, Slc44a4, ENSRNOG00000050183, AABR07044408.3, Abhd16a, Rnf8,
Cmtr1, Glo1, Gstt3, Zwint, Ipmk, ENSRNOG00000052144, Dynlt2b-ps1, Cdk1, Rhobtb1, Egr2, Reep3, Atoh7, ENSRNOG00000052337, Sar1a, Zup1, ENSRNOG00000053110, Asf1a, Mcm9, Serinc1, Tspyl4, AABR07045334.1, Rpf2, ENSRNOG00000041438, ENSRNOG00000058135, Sec63,
Nrarp, Ndor1, Tmem203, Sapcd2, Bmyc, Lhx3, Qsox2, LOC120102096, Fcnb, Endog, Crat, Ptpa, LOC100361008, Tor1a, Gpr107, Sh2d3c, Tor2a, Pbx3, ENSRNOG00000056273, ENSRNOG00000060562, Dennd1a, Nmi, Neb, AABR07052130.1, ENSRNOG00000053199,
Acvr1, Psmd14, Scn3a, Scn7a, B3galt1, Dcaf17, Dync1i2, Hat1, ENSRNOG00000054287, ENSRNOG00000032195, Chn1, LOC120102034, Lnpk, ENSRNOG00000057935, Mtx2, Pjvk, Zfp385b, Ube2e3, Dusp19, Nup35, Zc3h15, ENSRNOG00000060414, Clp1, ENSRNOG00000045557, Or5m10b,
Nup160, Fnbp4, Ndufs3, Kbtbd4, LOC120101973, Acp2, Cstpp1, Lrp4, Arhgap1, Ambra1, Creb3l1, Pex16, ENSRNOG00000060152, Ext2, Accs, Hsd17b12, ENSRNOG00000035542, ENSRNOG00000055847, Iftap, Traf6, Ehf, Nat10, C3h11orf91, Hipk3, Cstf3,
Eif3m, Rcn1, Elp4, Lgr4, Ccdc34, Nop10, Gjd2, Ehd4, ENSRNOG00000046653, Ubr1, Tmem62, ENSRNOG00000061523, Tp53bp1, Sppl2a, Snrnp200, Ciao1, Zc3h6, Snrpb, Idh3b, Ubox5, ENSRNOG00000056016, Crls1, Tmx4, Slx4ip, Jag1,
Btbd3, Bfsp1, Dzank1, Rbbp9, Dtd1, LOC120102073, Cfap61, Gzf1, Napb, ENSRNOG00000050337, Apmap, Fkbp1a, Defb19, Hm13, Tpx2, Xkr7, Tm9sf4, ENSRNOG00000027920, Bpifa3, Snta1, Zfp341, Chmp4b, Itch, Pigu, Tp53inp2,
LOC120102001, LOC120102019, Scand1, Samhd1, Mroh8, Rpn2, Manbal, Mpc1l-ps3, ENSRNOG00000036802, Top1, Ift52, Pigt, Acot8, Zswim3, Cdh22, ENSRNOG00000035323, Cse1l, Rnf114, Pard6b, ENSRNOG00000042101, ENSRNOG00000050969, Rtf2, Prelid3b, ENSRNOG00000047007, Arfgap1,
Helz2, Uckl1, Zfp512b, Prpf6, Ube3c, ENSRNOG00000061925, Galnt11, AABR07059168.1, Gpd1l3, Slc4a2, Abcb8, ENSRNOG00000056114, Hycc1, Pus7, Orc5, Psmc2, Dnajc2, ENSRNOG00000046520, Fam185a, Phtf2, ENSRNOG00000060864, ENSRNOG00000041321, ENSRNOG00000058220, Tmem243, Adam22,
Gtpbp10, Cldn12, Pex1, Sdhaf3, C1galt1, Mios, Thsd7a, ENSRNOG00000058677, Ing3, Ptprz1, Asb15, Calu, Klhdc10, ENSRNOG00000061434, Cep41, ENSRNOG00000055326, Exoc4, ENSRNOG00000048544, Lrguk, Agbl3, Creb3l2, Kiaa1549, ENSRNOG00000061491, Tbxas1, ENSRNOG00000059708,
Ndufb2, Dennd11, Ssbp1, ENSRNOG00000012214, AABR07060353.2, Gstk1, Tpk1, Zfp746, Krabd3, Gimap6, Gimap5, Tra2a, Ccdc126, Npvf, ENSRNOG00000033407, AABR07060591.1, AABR07060610.1, Gars1, ENSRNOG00000056865, Vopp1, Lancl2, Pyurf, Herc6, Gadd45a, ENSRNOG00000060081,
Zmat1l1, Immt, Snord94, Ptcd3, Mat2a, Dnah6, ENSRNOG00000058873, Gcfc2, Mrpl19, ENSRNOG00000046843, Sema4f, Dqx1, LOC120102668, ENSRNOG00000050816, Mthfd2, Stambp, LOC120102633, Noto, Snrpg, Tia1, Nfu1, Prokr1, Slc6a6, Magi1, Suclg2,
Eogt, Uba3, Mitf, Foxp1, Ier3ip1-ps1, ENSRNOG00000059365, Crbn, Sumf1, Itpr1, Rad18, Vhl, ENSRNOG00000041475, Mkrn2, Cand2, Marchf8, Zfp422, Zfp637, Csgalnact2, ENSRNOG00000046940, Dcp1b, LOC120102588, ENSRNOG00000054613, Hdhd5, Apobec1, Foxj2,
C1r, Emg1, Phb2, Gnb3, ENSRNOG00000016071, ENSRNOG00000047447, Akap3, Foxm1, Itfg2, Clec2gl1, Gabarapl1, Magohb, ENSRNOG00000031836, Bcl2l14, Dusp16, LOC120102631, ENSRNOG00000045840, Art4, Mgst1, ENSRNOG00000059721, ENSRNOG00000053420, ENSRNOG00000041542, Recql, Abcc9, Cmas,
Rassf8, ENSRNOG00000041515, Bhlhe41, ENSRNOG00000055289, C4h12orf71, ENSRNOG00000053613, Far2, Ergic2, Caprin2, Etfbkmt, Tmem70, LOC297756, Lactb2, Adhfe1, St18, Tcea1, ENSRNOG00000061874, Sdcbp, Nsmaf, Dpy19l4, ENSRNOG00000015004, ENSRNOG00000061158, Otud6b, Nbn, Osgin2,
Coq3, Ankrd6, ENSRNOG00000051383, Ndufb6, Dnaja1, Nol6, Sigmar1, Unc13b, LOC148005763, ENSRNOG00000059138, Gne, Rnf38, Zbtb5, Fbxo10, Tomm5, Tdrd7, Trmo, LOC120103354, Nipsnap3b, ENSRNOG00000061503, Ecpas, Wdr31, Bspry, C5h9orf43, ENSRNOG00000055277,
Tmem268, LOC120103331, ENSRNOG00000042840, Tyrp1, ENSRNOG00000055709, ENSRNOG00000054280, Snapc3, ENSRNOG00000056687, ENSRNOG00000055285, Hspd1l2, Caap1, ENSRNOG00000054826, Pde4b, ENSRNOG00000061352, Lrp8, Coa7, Tut4, Nrdc, Rnu6-304, Skint1, ENSRNOG00000009741, Mknk1, Rad54l, Eif2b3, Kif2c,
Pabpc4, Ndufs5, ENSRNOG00000061027, Rhbdl2, ENSRNOG00000017166, ENSRNOG00000025716, Tekt2, Smim12, Zscan20, A3galt2, Txlna, Kpna6, LOC120103286, Trnau1ap, Rcc1, ENSRNOG00000047303, Atp5if1, Xkr8, Gpr3, Gpatch3, Ubxn11, Zfp593, Stmn1, Rsrp1, Rcan3,
ENSRNOG00000041443, Hmgcl, Alpl, Sdhb, Ddi2, Prdm2, ENSRNOG00000054302, Draxin, Exosc10, Srm, Casz1, Dffa, Kif1b, Ube4b, Rps2-ps44, Acot7, Pank4, Fndc10, Tmem278, Ttll10, Fez2, Cdc42ep3, Rmdn2, ENSRNOG00000060583, Ttc39d,
Gemin6, Cox7a2l, ENSRNOG00000015415, Epcam, Foxn2, Cwf19l2, Slc30a6, Spast, Dpy30, ENSRNOG00000061045, Mrpl33, Slc4a1ap, Supt7l, Gpn1, Nrbp1, Gtf3c2, Slc30a3, ENSRNOG00000056254, ENSRNOG00000006326, Tmem214, Selenoi, Hadhb, Efr3b, Dnajc27, Ptrhd1,
Cenpo, ENSRNOG00000004950, ENSRNOG00000058925, Fam228a, ENSRNOG00000051747, ENSRNOG00000055666, ENSRNOG00000054675, Nt5c1b, ENSRNOG00000056738, Pdia6, Asap2, Cpsf3, LOC120093425, Iah1, Kidins220, ENSRNOG00000041834, Colec11, ENSRNOG00000056671, Adi1, Eipr1, Myt1l, Slc26a3, Dus4l, LOC120093495, Atxn7l1,
ENSRNOG00000047769, Ifrd1, Dock4, G2e3, Ap4s1, Heatr5a, Nubpl, ENSRNOG00000052473, ENSRNOG00000059853, Akap6, ENSRNOG00000054722, ENSRNOG00000061201, Snx6, ENSRNOG00000046391, ENSRNOG00000059292, Prpf39, Rps29, ENSRNOG00000050540, ENSRNOG00000050963, ENSRNOG00000061096, Pole2, Klhdc1, ENSRNOG00000046615, ENSRNOG00000048912, ENSRNOG00000058083,
ENSRNOG00000059712, ENSRNOG00000060880, Mnat1, Snapc1, Syt16, Zbtb25, Sptb, Churc1, ENSRNOG00000053526, Plek2, Pigh, Exd2, Galnt16, Med6, Sipa1l1, Pnma1, Mideas, Aldh6a1, Lin52, Abcd4, Eif2b2, ENSRNOG00000057609, Erg28, ENSRNOG00000044282, Angel1,
Vipas39, ENSRNOG00000035409, Snora58, Adck1, ENSRNOG00000054202, Tshr, LOC120093479, Ston2, Kcnk10, Spata7, Eml5, ENSRNOG00000054396, Foxn3, LOC120093474, Nrde2, LOC120093307, Unc79, Otub2, ENSRNOG00000061032, Ifi27, ENSRNOG00000051719, Wdr25, LOC120093391, ENSRNOG00000056013, Mark3,
ENSRNOG00000060977, ENSRNOG00000051697, Cdca7l, Sp4, Spryd4, Timeless, ENSRNOG00000060788, ENSRNOG00000054140, Znf431l4, Zfp77, Tle6, Dohh, Mfsd12, Tjp3, Thop1, Jsrp1, Dot1l, Mob3a, Izumo4, Csnk1g2, LOC120093905, Atp5f1d, Arid3a, Med16, ENSRNOG00000052058,
Cfd, Tmem259, ENSRNOG00000061260, Prss57, Brd4, Akap8l, ENSRNOG00000056811, Cyp4f17, Zfp799, Zfp414, Marchf2, LOC120093911, Fbxo7, Bpifc, Rps20l2, Pwp1, Washc4, Slc41a2, Txnrd1, Hcfc2, ENSRNOG00000057959, Nup37, Parpbp, Gnptab, Mybpc1,
Slc17a8, Actr6, Apaf1, Ikbip, ENSRNOG00000029837, Metap2, Mrpl42, Dcn, Dusp6, ENSRNOG00000060920, Syt1, ENSRNOG00000052964, Bbs10, Nap1l1, Atxn7l3b, Tph2, Rab21, ENSRNOG00000057380, Ptprr, Myrfl, Mdm2, ENSRNOG00000045251, Tmbim4, ENSRNOG00000041851, Avil,
Tsfm, Os9, Nemp1, Cpq, Mtdh, Polr2k, ENSRNOG00000029443, Klf10, Azin1, Slc25a32, Rims2, ENSRNOG00000053590, Oxr1, ENSRNOG00000054567, Emc2, Ebag9, Sybu, LOC120094013, Samd12, Taf2, Mtbp, Zhx1, Anxa13, Tyw2, ENSRNOG00000062110,
ENSRNOG00000053195, Phf20l1, Ptk2, Dennd3, ENSRNOG00000051155, Eef1d, Puf60, Exosc4, LOC120093913, Myh9, Eif3d, Ift27, Mfng, C7h22orf23, Polr2f, Tmem184b, Gtpbp1, Cbx6, ENSRNOG00000019070, Rangap1, Tef, Smim45, Naga, Pheta2, Poldip3,
Rnu12, Pacsin2, ENSRNOG00000012475, Tbc1d22a, ENSRNOG00000037087, Ncaph2, Lmf2, Sco2, Cimap1b, Arsa, Shank3, Lrrk2, Pdzrn4, Zcrb1, Irak4, ENSRNOG00000058206, ENSRNOG00000055438, ENSRNOG00000061549, Pfkm, Asb8, Adcy6, Ddx23, Tuba1a, Prpf40b, Tmbim6,
Atf1, Tmprss12, Ankrd33, Acvr1b, AC119007.5, Atg101, ENSRNOG00000046625, Krt6a-ps2, Map3k12, Cbx5, AABR07058937.1, Zfp385a, Itga5, Mre11, LOC120094416, LOC120094473, Cep295, Deup1, Chordc1, Ppan, ENSRNOG00000041330, Mrpl4, Ldlr, Rab3d, Plppr2,
Ecsit, Matcap2, ENSRNOG00000039627, ENSRNOG00000057551, ENSRNOG00000054853, Arhgap32, Ei24, ENSRNOG00000056347, ENSRNOG00000061198, Arhgef12, Tlcd5, Rnf26, Hmbs, Vps11, Cd3e, Zw10, ENSRNOG00000051579, Dixdc1, Acat1, Elmod1, Dmxl2, ENSRNOG00000062160, Rcn2, ENSRNOG00000017460, Neil1,
Prmt2ip, Cd276, Bbs4, Lrrc49, ENSRNOG00000058023, LOC100360522, ENSRNOG00000057119, Ints14, Mtfmt, Spg21, ENSRNOG00000016561, Trip4, Snx1, Lactb, LOC120094412, Tex9, Lysmd2, Tinag, Gclc, Fbxo9, Cox7a2, ENSRNOG00000056788, Ttk, Me1, Prss35,
Cep162, ENSRNOG00000061827, RGD1560775, Tmed3, Tbc1d2b, Slc25a36, AABR07071287.1, Armc8, Ppp2r3a, Cdv3, C8h3orf18, Ifrd2, Mon1a, Uba7, Nicn1, Cimip7, Qars1, Impdh2, Spink8, Nme6, Rps23-ps11, Cripto, Stac, Clasp2, ENSRNOG00000053523,
LOC120094403, LOC120094423, Glb1, Dlec1, Snrk, ENSRNOG00000061384, Fyco1, ENSRNOG00000042372, Gpr108, Khsrp, Clpp, Acsbg3, Dus3l, Ndufa11, ENSRNOG00000048897, ENSRNOG00000050646, Sema6b, Hdgfl2, LOC134480310, C9h6orf132, Cimip3, Mrps10, Rpl7l1, Srf, Abcc10,
Yipf3, Polr1c, Xpo5, Polh, ENSRNOG00000049643, LOC148003624, Slc29a1, Enpp5, Tnfrsf21, Mmut, Cyp2ac1, Mcm3, ENSRNOG00000012830, ENSRNOG00000052150, ENSRNOG00000028087, Lmbrd1, LOC120094965, Ptpn18, Fam168b, ENSRNOG00000058101, Cnnm4, Tsga10, ENSRNOG00000047437, Tbc1d8, Map4k4,
ENSRNOG00000053542, Fhl2, Nck2, Nabp1, Slc39a10, Stk17b, Hecw2, Gtf3c3, AABR07067762.1, Satb2, LOC120094912, LOC120094932, Orc2, Ndufb3, Cflar, ENSRNOG00000053167, Bmpr2, Ica1l, Abi2, Ino80d, Unc80, ENSRNOG00000041583, ENSRNOG00000054184, ENSRNOG00000061106, ENSRNOG00000057887,
Arpc2, Slc11a1, Plcd4, Nhej1, Slc23a3, Glb1l, Gmppa, Stk11ip, Farsb, Mrpl44, Nyap2, Sp110, Armc9, Ptma, Eif4e2, Kcnj13, Gigyf2, Trpm8, ENSRNOG00000060928, Scly, Mterf4, Ing5, Nudt12, Gin1, LOC120094924,
ENSRNOG00000041228, Lpin2, LOC120094877, Ndc80, AY172581.3, AY172581.9, AY172581.13, ENSRNOG00000043866, AY172581.4, ENSRNOG00000030644, AY172581.14, AY172581.1, ENSRNOG00000030371, AY172581.12, ENSRNOG00000031979, AY172581.19, ENSRNOG00000033299, Uba1, ENSRNOG00000053827, Atp6ap2, Pim2, Ccdc120, Rab9a, Rai2, Phka2,
Rps4x, Pbdc1, Pgk1, Rps6ka6, ENSRNOG00000048304, LOC134478793, ENSRNOG00000058691, LOC147998324, Il13ra2, Upf3b, Nkap, Stag2, Ints6l

Transcription factor: Pou1f1 (POU class 1 homeobox 1)
